# semicircular canal morphogenesis (GO:0048752)

Organism: Danio rerio
Source: FishEnrichr library GO Biological Process GeneRIF Predicted zscore
Set type: genes predicted for the term from their co-expression with genes already linked to it

Genes (80):
ahctf1 ajuba and1 and2 anln apela aqp3a arf5 aspm aurka brca2 ccnd1 cd2ap cdh1 cdt1 cdx4 cemip2 cenpw col1a1a creb3l2 ctcf ctnna1 cyp26a1 ddx39ab dlx3b
dtl dvl2 eif4ebp3l elavl1a epcam esco2 fbl fgf10a fgfr1a gata2a gpc4 gspt1l her7 hmmr hspb1 ism1 jupa kif11 kremen1 metap2b micall2a mmp14a myh9a ncapd2 ncaph
net1 nop10 nucleolin pak4 pard6gb pip5k1aa plxnb2a.1 prdm5 prmt6 rac1a racgap1 rarab rbpja ror2 ryk sall4 sass6 sfrp1a snai1a snu13b ssrp1a tbx16 tmprss4a tnpo2a top2a
tp63 twist3 utp25 wls yap1
